Organism: Danio rerio
Source: Gene Ontology annotations
Aspect: biological process
Evidence codes: IEA electronic annotation

Genes annotated directly (3):
- si:ch1073-376c22.1 (si:ch1073-376c22.1): involved in, IEA
- si:ch73-359m17.2 (si:ch73-359m17.2): involved in, IEA
- si:ch211-215k15.4 (si:ch211-215k15.4): involved in, IEA

GO term: regulation of complement activation, lectin pathway
Any process that modulates the frequency, rate or extent of the lectin pathway of complement activation.
Identifier: GO:0001868
Synonyms: regulation of complement cascade, lectin pathway
Parent terms: is a regulation of complement activation; is a regulation of innate immune response
Regulates: regulates complement activation, lectin pathway
